Organism: Homo sapiens
Source: Orphanet rare diseases and associated genes

Associated genes (8):
- EPHA2 (EPH receptor A2): disease-causing germline mutation(s), PMID:19306328 PMID:23447127
- GJA3 (gap junction protein alpha 3): disease-causing germline mutation(s), PMID:21031021
- PITX3 (paired like homeodomain 3): disease-causing germline mutation(s), PMID:16636655 PMID:21633712
- CRYBA1 (crystallin beta A1): disease-causing germline mutation(s), PMID:20142846
- MIP (major intrinsic protein of lens fiber): disease-causing germline mutation(s), PMID:25803033
- CHMP4B (charged multivesicular body protein 4B): disease-causing germline mutation(s), PMID:17701905
- CRYAB (crystallin alpha B): disease-causing germline mutation(s), PMID:16877416 PMID:25195561
- PANK4 (pantothenate kinase 4 (inactive)): disease-causing germline mutation(s), PMID:30585370

Disease: Early-onset posterior polar cataract
Identifier: ORPHA:98993
Parent terms: is a Early-onset partial cataract
